# prostate cancer

Organism: Homo sapiens
Source: Alliance of Genome Resources disease annotations
Evidence codes: IAGP association of genotype and phenotype; IDA direct assay; IEA electronic annotation; IEP expression pattern; IGI genetic interaction; IMP mutant phenotype

A male reproductive organ cancer that is located in the prostate.

Associated genes (319):
- ACP3: marker, IEP PMID:16024648 | implicated, IDA PMID:17991541 | implicated via orthology, IEA based on Acp3 (Mmu)
- ACSL3: marker, IEP PMID:27270436 | implicated, IMP PMID:27270436
- ADSL: marker, IEP PMID:3690833
- AFP: marker, IEP PMID:17932343
- AGAP2: implicated, IMP PMID:19176382 | marker, IEP PMID:19176382
- AGER: marker, IEP PMID:15666359
- AKR1C3: marker, IEP PMID:24571686
- AKT1: implicated, IAGP PMID:21430300
- AKT2: implicated, IAGP PMID:22815832
- AKT3: implicated, IAGP PMID:22546513
- ALOX12: marker, IEP PMID:7624992
- AMD1: marker, IEP PMID:30397274
- ANG: implicated, IMP PMID:19276260; IMP PMID:11948474
- ANXA7 (annexin A7): marker, IEP PMID:17708571
- APC: implicated, IGI PMID:16322291 | implicated via orthology, IEA based on Apc (Mmu)
- AR: marker, IEP PMID:18158066 | implicated, IDA PMID:17049844; IAGP PMID:12394768 | implicated via orthology, IEA based on Ar (Rno)
- ATAD2: implicated via orthology, IEA based on YTA7 (Sce)
- ATAD2B: implicated via orthology, IEA based on YTA7 (Sce)
- ATF3: marker, IEP PMID:26522727; IEP PMID:26944919
- AZGP1: marker, IEP PMID:11309332
- BAG1: implicated, IAGP PMID:17503439
- BAX: marker, IEP PMID:18444130; IEP PMID:17575222
- BCL2: marker, IEP PMID:17850375 | implicated, IMP PMID:18084610; IDA PMID:16984224
- BGLAP (bone gamma-carboxyglutamate protein): implicated, IDA PMID:12565780
- BIK: implicated, IMP PMID:14633680
- BIRC5: implicated, IMP PMID:17804712 | marker, IEP PMID:18336887
- BMP2: implicated, IAGP PMID:17656261 | marker, IEP PMID:15042598
- BMP6: marker, IEP PMID:18072288
- BMP7: marker, IEP PMID:15861517 | implicated, IAGP PMID:17656261
- BRCA1: implicated, IAGP PMID:18182994; IMP PMID:17384678
- BRCA2: implicated, IAGP PMID:18182994; IAGP | marker via orthology, IEA based on Brca2 (Rno)
- CADM1 (cell adhesion molecule 1): implicated, IDA PMID:12079507
- CAMK2N1 (calcium/calmodulin dependent protein kinase II inhibitor 1): marker, IEP PMID:25003983; IEP PMID:31762801
- CASP1: marker, IEP PMID:11221855
- CASP3: marker, IEP PMID:18253123
- CAV1 (caveolin 1): implicated, IDA PMID:11170154; IAGP PMID:15948133 | marker, IEP PMID:14506154
- CBX1: marker, IEP PMID:18436254
- CBX3: marker, IEP PMID:18436254
- CBX5 (chromobox 5): marker, IEP PMID:18436254
- CCNA1: implicated, IMP PMID:18612129
- CCNB1: implicated, IDA PMID:18006855
- CCND1: implicated via orthology, IEA based on Ccnd1 (Rno), CycD (Dme)
- CCND2: implicated, IGI PMID:16322291; IDA PMID:17016690 | implicated via orthology, IEA based on CycD (Dme)
- CCND3: marker, IEP PMID:18317945 | implicated via orthology, IEA based on CycD (Dme)
- CCNE1: implicated via orthology, IEA based on CycE (Dme)
- CCNE2: implicated via orthology, IEA based on CycE (Dme)
- CD44: implicated, IDA PMID:17998819
- CD55: implicated, IDA PMID:18288643; IMP PMID:16533428
- CD82: marker, IEP PMID:12497033
- CDC25A: implicated, IDA PMID:18974148
- CDC25B: marker, IEP PMID:12569365
- CDC25C: implicated, IMP PMID:16140946; IDA PMID:16000564; IDA PMID:12896904; 1 more
- CDH1: marker, IEP PMID:18183597; IEP PMID:18056176 | implicated, IAGP PMID:17656222
- CDH10: implicated via orthology, IEA based on shg (Dme)
- CDH11: implicated via orthology, IEA based on shg (Dme)
- CDH12: implicated via orthology, IEA based on shg (Dme)
- CDH13: implicated, IDA PMID:18387661
- CDH18: implicated via orthology, IEA based on shg (Dme)
- CDH19: implicated via orthology, IEA based on shg (Dme)
- CDH2: implicated via orthology, IEA based on shg (Dme)
- CDH20: implicated via orthology, IEA based on shg (Dme)
- CDH22: implicated via orthology, IEA based on shg (Dme)
- CDH5: implicated via orthology, IEA based on shg (Dme)
- CDH6: implicated via orthology, IEA based on shg (Dme)
- CDH7: implicated via orthology, IEA based on shg (Dme)
- CDH8: implicated via orthology, IEA based on shg (Dme)
- CDH9: implicated via orthology, IEA based on shg (Dme)
- CDK13: marker, IEP PMID:33390186
- CDK2: implicated, IMP PMID:16648554
- CDK4: implicated via orthology, IEA based on Cdk4 (Dme) | implicated, IMP PMID:16648554
- CDK6: implicated via orthology, IEA based on Cdk4 (Dme)
- CDKN1A: marker, IEP PMID:18237448
- CDKN2A: implicated, IDA PMID:16483154 | marker, IEP PMID:16799475
- CDKN2B: marker, IEP PMID:16799475
- CHAF1B: marker, IEP PMID:19309489
- CHD1: implicated, IAGP PMID:22179824 | implicated via orthology, IEA based on CHD1 (Sce)
- CHD2: implicated via orthology, IEA based on CHD1 (Sce)
- CHEK2: implicated, IAGP PMID:17085682; IAGP PMID:12533788; IAGP
- CHGA: implicated, IAGP PMID:20663522
- CHUK: implicated, IDA PMID:26435478
- CNPY2: implicated via orthology, IEA based on sel (Dme)
- COMT: implicated, IAGP PMID:16126332; IAGP PMID:16492910
- CTNNA1: marker, IEP PMID:17639504; IEP PMID:16334164
- CTNNB1: marker, IEP PMID:27067790 | implicated via orthology, IEA based on Ctnnb1 (Mmu)
- CXCL12: marker, IEP PMID:30537000
- CXCR4: implicated, IMP PMID:30537000
- CYP17A1: implicated, IMP PMID:18645193
- CYP1A1: implicated, IAGP PMID:12949934
- CYP51A1: implicated via orthology, IEA based on ERG11 (Sce)
- DAB2IP: implicated, IMP PMID:25015118
- DAXX: marker, IEP PMID:23642739
- DNMT1: marker, IEP PMID:24038143
- DUSP1: marker, IEP PMID:9010448
- E2F1: implicated via orthology, IEA based on E2f1 (Dme)
- E2F2: implicated via orthology, IEA based on E2f1 (Dme)
- E2F3 (E2F transcription factor 3): marker, IEP PMID:15184867; IEP PMID:17701752; IEP PMID:25017995 | implicated via orthology, IEA based on E2f1 (Dme)
- E2F5: marker, IEP PMID:33390186
- E2F6: implicated via orthology, IEA based on E2f1 (Dme)
- EAF2: marker, IEP PMID:12907652
- EEF2: marker, IEP PMID:24589652
- EGFR: implicated, IMP PMID:18467313
- EHBP1: implicated, IAGP
- EIF3H: implicated, IAGP PMID:11733359 | marker, IEP PMID:10362802
- ELAC2: implicated, IAGP | implicated via orthology, IEA based on elac-2 (Cel)
- ENG: marker, IEP PMID:23262399
- ENO2: implicated, IMP PMID:15239127
- EP300: marker, IEP PMID:14633682
- EPHB1: implicated, IAGP PMID:21603658
- EPHB2: implicated, IAGP
- ERBB2: implicated, IDA PMID:16771730
- ERBB3: marker, IEP PMID:17532856
- ERBB4 (erb-b2 receptor tyrosine kinase 4): marker, IEP PMID:17922460
- ERCC2: implicated, IAGP PMID:17695467; IAGP PMID:24649009
- ESR1: marker, IEP PMID:17908481 | implicated, IAGP PMID:18006911; IDA PMID:17922863
- ESR2: implicated, IAGP PMID:17932344
- EZH2: marker, IEP PMID:17134822
- FABP5: marker, IEP PMID:16489065
- FAS: marker, IEP PMID:18237448 | implicated, IAGP PMID:17667965
- FGD1: marker, IEP PMID:19141649
- FGF7: marker, IEP PMID:9285567
- FGFR1: marker, IEP PMID:24027026
- FGFR2: implicated via orthology, IEA based on Fgfr2 (Rno) | marker, IEP PMID:9285567; IEP PMID:11170144; IEP PMID:12111699
- FGFR4: implicated, IAGP PMID:15448004
- FHIT: implicated, IAGP PMID:17548701; IDA PMID:11839671; IAGP PMID:15705877
- FLT3: implicated, IMP PMID:14977818
- FOXO1: marker, IEP PMID:18336616
- FOXO3: marker, IEP PMID:18336616
- GOLM1: marker, IEP PMID:29181846
- GRB2: implicated, IDA PMID:17372910; IAGP PMID:28930697
- GRP: marker, IEP PMID:30146822
- GSTM1: implicated, IAGP PMID:12949934
- GSTP1: implicated, IAGP PMID:17067754; IAGP PMID:9111193
- GSTT1 (glutathione S-transferase theta 1): implicated, IAGP PMID:17572208
- HDLBP: implicated via orthology, IEA based on Dp1 (Dme)
- HIF1A: implicated, IAGP PMID:19106642
- HLA-DRB1: implicated, IAGP PMID:10672954
- HNRNPK: marker, IEP PMID:19401687
- HOXB13 (homeobox B13): marker, IEP PMID:15583692 | implicated, IAGP
- HRAS: implicated via orthology, IEA based on Ras85D (Dme), let-60 (Cel)
- HTRA2: marker, IEP PMID:17207090
- ICAM1: implicated, IDA PMID:19536890
- IGF1R: marker, IEP PMID:28972962
- IGFBP3: implicated, IAGP PMID:17724372; IAGP PMID:17668637
- IKBKB: implicated, IDA PMID:26435478
- IL16: implicated, IAGP PMID:18264096
- ILK: marker, IEP PMID:15704679; IEP PMID:18336616
- INHA: marker, IEP PMID:9506758
- INS: marker, IEP PMID:27599544
- JAK1: implicated, IAGP PMID:29121062
- JUP: marker, IEP PMID:10206308 | implicated, IDA PMID:15781623
- KDM3A: marker, IEP PMID:22120715; IEP PMID:20127736
- KDM4A: marker, IEP PMID:22120715
- KDM4B (lysine demethylase 4B): marker, IEP PMID:22120715
- KDM4C: marker, IEP PMID:20127736
- KDM5A: marker, IEP PMID:24200674
- KDM5B: marker, IEP PMID:18048344
- KDM6A: marker, IEP PMID:24200674
- KIF11: implicated via orthology, IEA based on CIN8 (Sce)
- KIF5A: implicated, IAGP PMID:23265383
- KLF6: implicated, IAGP PMID:11752579; IAGP
- KLK10: implicated, IAGP PMID:11920956
- KLK13 (kallikrein related peptidase 13): marker, IEP PMID:12970725
- KLK4: marker, IEP PMID:17545602 | implicated, IDA PMID:12370833
- KLK6: marker, IEP PMID:12970725
- KMT2A: marker, IEP PMID:24200674
- KMT2B: marker, IEP PMID:24200674
- KMT2C (lysine methyltransferase 2C): marker, IEP PMID:24200674
- KMT2D: marker, IEP PMID:24200674
- KMT2E: marker, IEP PMID:24200674
- KRAS (KRas proto-oncogene, GTPase): implicated via orthology, IEA based on Kras (Mmu), Ras85D (Dme), let-60 (Cel)
- LEF1: marker, IEP PMID:27067790
- LIG4: implicated, IAGP PMID:16638864
- LINC01595: implicated, IAGP PMID:19914098
- MAD1L1: implicated, IAGP
- MAGT1: implicated via orthology, IEA based on Ostγ (Dme)
- MAP2K5: marker, IEP PMID:12618764
- MAP3K7: implicated, IAGP PMID:17785553
- MAPK7: marker, IEP PMID:18071319
- MEP1A: implicated via orthology, IEA based on Semp1 (Dme)
- MEP1B: implicated via orthology, IEA based on Semp1 (Dme)
- MIR126: marker, IEP PMID:26677064
- MIR152: marker, IEP PMID:29723452
- MIR155: marker, IEP PMID:29630104
- MIR20A: marker, IEP PMID:27650539
- MIR615: implicated, IDA PMID:29471894 | marker, IEP PMID:29471894
- MMP13: marker, IEP PMID:15517230
- MMP15: marker, IEP PMID:15928670
- MMP2: marker, IEP PMID:18329693
- MMP7: marker via orthology, IEA based on Mmp7 (Rno)
- MRGBP (MRG domain binding protein): implicated via orthology, IEA based on MrgBP (Dme)
- MSH2: marker, IEP PMID:16217293
- MSMB: implicated via orthology, IEA based on Msmb (Mmu)
- MSR1: implicated, IAGP PMID:17903305
- MT-ATP6: implicated via orthology, IEA based on ATP6 (Sce)
- MTOR: implicated, IDA PMID:23094058
- MUC1: marker, IEP PMID:16475027
- MX1 (MX dynamin like GTPase 1): implicated, IAGP PMID:23438650
- MXI1: implicated, IAGP PMID:7773287; IAGP
- MYC: implicated, IAGP PMID:18483343 | marker, IEP PMID:20140016
- MYCBP2: marker, IEP PMID:26408707
- MYO6: marker, IEP PMID:18543251
- NAT1: implicated, IAGP PMID:12355549
- NAT2: implicated, IAGP PMID:12355549
- NBN (nibrin): implicated, IAGP PMID:14973119
- NCOA1: marker, IEP PMID:14871982
- NCOA2: marker, IEP PMID:20166126
- NCOA3: marker, IEP PMID:20166126
- NCOA4: marker, IEP PMID:15166229; IEP PMID:12368219
- NELFCD: marker, IEP PMID:19945309
- NFKB1: implicated, IAGP PMID:26068031; IAGP PMID:26788504; IAGP PMID:28797847
- NFKBIA: marker, IEP PMID:28041912 | implicated, IAGP PMID:26068031; IDA PMID:23093296
- NKAIN2: marker, IEP PMID:27588475
- NKX3-1: implicated via orthology, IEA based on Nkx3-1 (Mmu)
- NOS3: implicated, IAGP PMID:16458450
- NRAS: implicated via orthology, IEA based on Ras85D (Dme), let-60 (Cel) | marker, IEP PMID:18334737
- OGG1: implicated, IAGP PMID:24649009; IAGP PMID:19914098
- PAX3: implicated via orthology, IEA based on prd (Dme)
- PAX7 (paired box 7): implicated via orthology, IEA based on prd (Dme)
- PCDH1 (protocadherin 1): implicated via orthology, IEA based on shg (Dme)
- PCDH11X: implicated via orthology, IEA based on shg (Dme)
- PCDH20: implicated via orthology, IEA based on shg (Dme)
- PCDH7: implicated via orthology, IEA based on shg (Dme)
- PCDH9: implicated via orthology, IEA based on shg (Dme)
- PDGFRB: implicated via orthology, IEA based on Pdgfrb (Rno)
- PDPK1: implicated, IMP PMID:26294745
- PEBP1: implicated, IMP PMID:18722266
- PHF8: marker, IEP PMID:22120715
- PHLPP1 (PH domain and leucine rich repeat protein phosphatase 1): marker, IEP PMID:18336616
- PIK3CB: implicated, IMP PMID:20103642 | marker, IEP PMID:18372911
- PIK3R1: marker, IEP PMID:18336616
- PIK3R2: marker, IEP PMID:26677064
- PLAU: marker, IEP PMID:10024688
- PMEPA1: marker, IEP PMID:12907594
- PMS2: marker, IEP PMID:19124481
- PNLIPRP1: marker, IEP PMID:11384102
- POLE: implicated via orthology, IEA based on POL2 (Sce)
- PON1: marker, IEP PMID:23768700
- PPP2CA: marker, IEP PMID:18336616
- PREX1: marker, IEP PMID:19305425
- PRPF8: implicated via orthology, IEA based on PRP8 (Sce)
- PTEN: implicated via orthology, IEA based on Pten (Mmu) | implicated, IMP PMID:16984224; IAGP PMID:17700571; IAGP | marker, IEP PMID:18336616
- PTGS2: implicated, IAGP PMID:26788504
- PTK2: marker, IEP PMID:12242727
- PTK2B: marker, IEP PMID:11204274
- RAF1 (Raf-1 proto-oncogene, serine/threonine kinase): marker, IEP PMID:15666389
- RASSF1: implicated, IDA PMID:17960617
- RB1: implicated, IAGP PMID:18383208
- RBL1: implicated via orthology, IEA based on Rbf (Dme)
- RBL2: implicated via orthology, IEA based on Rbf (Dme)
- RNASEL: implicated, IAGP PMID:12415269; IAGP PMID:15040862; IAGP
- RTEL1 (regulator of telomere elongation helicase 1): implicated, IAGP PMID:31762827
- SETD5: marker, IEP PMID:30616239
- SETDB1: marker, IEP PMID:24556744
- SIRT1: implicated via orthology, IEA based on SIR2 (Sce) | marker, IEP PMID:23038275
- SKP2: marker, IEP PMID:19450994
- SLCO1B3: marker, IEP PMID:21625523
- SMAD3: marker, IEP PMID:17908958
- SMAD9: marker, IEP PMID:15042598
- SMARCA2: marker, IEP PMID:17075831
- SMARCA4: marker, IEP PMID:17075831
- SNRPE: marker, IEP PMID:22740892
- SOS1: marker, IEP PMID:19724911
- SPINK1: marker, IEP PMID:17306443
- SRC: implicated, IDA PMID:19447874
- SRD5A1: implicated, IMP PMID:16818707 | implicated via orthology, IEA based on Srd5a1 (Rno) | marker, IEP PMID:17720776
- SRD5A2: implicated, IAGP PMID:10501358 | marker, IEP PMID:12949937
- SREBF2: marker, IEP PMID:15026365 | implicated, IDA PMID:15026365
- STAT3: implicated, IMP PMID:15374974
- STAT5A: marker, IEP PMID:23660011
- STAT6 (signal transducer and activator of transcription 6): marker, IEP PMID:17705178
- SULT1A1: implicated, IAGP PMID:14973106
- SULT2A1: implicated, IAGP PMID:22542949
- TCF3: marker, IEP PMID:22564737
- TCF7: marker, IEP PMID:28220803
- TCF7L2: implicated, IAGP PMID:24961829; IAGP PMID:25678841
- TERC (telomerase RNA component): implicated, IAGP PMID:14614009
- TERT: marker, IEP PMID:17108213
- TFDP1: implicated via orthology, IEA based on Dp (Dme)
- TFDP2: implicated via orthology, IEA based on Dp (Dme)
- TFDP3: implicated via orthology, IEA based on Dp (Dme)
- TFF1: marker, IEP PMID:16467092; IEP PMID:10458410
- TFF2: marker, IEP PMID:16467092
- TFF3: marker, IEP PMID:16467092
- TFRC: marker, IEP PMID:15514585
- TGFB1: marker, IEP PMID:1289674
- TGFBR2: implicated via orthology, IEA based on Tgfbr2 (Mmu)
- THBS1: marker via orthology, IEA based on Thbs1 (Rno)
- THRB: implicated, IAGP PMID:18336598
- TIMP2: marker, IEP PMID:17325663; IEP PMID:18329693
- TIMP3: marker, IEP PMID:15928670
- TLE5: marker, IEP PMID:28178391
- TLR2: implicated, IAGP PMID:22311043
- TMEFF2: marker, IEP PMID:16500022 | implicated, IMP PMID:15299075
- TNF: implicated, IDA PMID:19851870
- TOP2A: marker, IEP PMID:18347174
- TP53: implicated, IAGP PMID:18225585
- TP73: marker, IEP PMID:15492805
- TSG101: implicated, IDA PMID:9444960
- TSPY1: implicated, IAGP PMID:16618725
- TUBB: implicated via orthology, IEA based on TUB2 (Sce)
- TUBB1: implicated via orthology, IEA based on TUB2 (Sce)
- TUBB2A: implicated via orthology, IEA based on TUB2 (Sce)
- TUBB2B: implicated via orthology, IEA based on TUB2 (Sce)
- TUBB3: implicated via orthology, IEA based on TUB2 (Sce)
- TUBB4A: implicated via orthology, IEA based on TUB2 (Sce)
- TUBB4B: implicated via orthology, IEA based on TUB2 (Sce)
- TUBB6: implicated via orthology, IEA based on TUB2 (Sce)
- TUBB8: implicated via orthology, IEA based on TUB2 (Sce)
- TUBB8B: implicated via orthology, IEA based on TUB2 (Sce)
- TUSC3: implicated via orthology, IEA based on Ostγ (Dme)
- VDAC1: implicated, IAGP PMID:28977864
- VDR: implicated, IAGP PMID:19255064
- VEGFA: implicated, IMP PMID:19576799
- WFDC1: marker, IEP PMID:15305342; IEP PMID:15305341
- WIF1: marker, IEP PMID:14517837
- WNT2: marker, IEP PMID:14517837
- XIAP: implicated, IMP PMID:19415464 | marker, IEP PMID:17947468
- XRCC1: implicated, IAGP PMID:17491266
- ZFHX3: implicated, IAGP PMID:15750593; IAGP PMID:16637072; IAGP

Shown not to apply (10):
- AR : not implicated, IAGP PMID:15479493
- BRCA1 : not implicated, IAGP PMID:10398279
- COMT : not implicated, IAGP PMID:17507624
- CYP3A4 (cytochrome P450 family 3 subfamily A member 4): not implicated, IAGP PMID:15180491
- FGFR2 : not implicated, IAGP PMID:11069376
- IGFBP3 : not implicated, IAGP PMID:15006930
- NFKBIA : not implicated, IAGP PMID:26068031; IAGP PMID:26834482
- SMARCA4 : not implicated, IDA PMID:12684665
- SULT1A1 : not implicated, IAGP PMID:18368507
- SULT2A1 : not implicated, IAGP PMID:16617014

Further genes annotated to more specific terms (74):
- SPINT1 (serine peptidase inhibitor, Kunitz type 1)
- BCL2L1 (BCL2 like 1)
- IGF1 (insulin like growth factor 1)
- HDAC1 (histone deacetylase 1)
- TP63 (tumor protein p63)
- BTG2 (BTG anti-proliferation factor 2)
- MGP (matrix Gla protein)
- CARM1 (coactivator associated arginine methyltransferase 1)
- FGF2 (fibroblast growth factor 2)
- CD9 (CD9 molecule)
- PHB1 (prohibitin 1)
- GHRH (growth hormone releasing hormone)
- CHI3L1 (chitinase 3 like 1)
- ATM (ATM serine/threonine kinase)
- CREB3L4 (cAMP responsive element binding protein 3 like 4)
- MAP2K7 (mitogen-activated protein kinase kinase 7)
- CASP6 (caspase 6)
- HDAC2 (histone deacetylase 2)
- LRP1 (LDL receptor related protein 1)
- PDGFA (platelet derived growth factor subunit A)
- BCL2L14 (BCL2 like 14)
- HMBS (hydroxymethylbilane synthase)
- PDGFD (platelet derived growth factor D)
- ADIPOR1 (adiponectin receptor 1)
- ADIPOQ (adiponectin, C1Q and collagen domain containing)
- BRAF (B-Raf proto-oncogene, serine/threonine kinase)
- AURKB (aurora kinase B)
- MAPK1 (mitogen-activated protein kinase 1)
- KDR (kinase insert domain receptor)
- RELA (RELA proto-oncogene, NF-kB subunit)
- PRKCA (protein kinase C alpha)
- JUN (Jun proto-oncogene, AP-1 transcription factor subunit)
- PAM (peptidylglycine alpha-amidating monooxygenase)
- CGA (glycoprotein hormones, alpha polypeptide)
- MAP2K6 (mitogen-activated protein kinase kinase 6)
- AREG (amphiregulin)
- RXRA (retinoid X receptor alpha)
- NME1 (NME/NM23 nucleoside diphosphate kinase 1)
- CRKL (CRK like proto-oncogene, adaptor protein)
- BAD (BCL2 associated agonist of cell death)
- HDAC3 (histone deacetylase 3)
- SMAD4 (SMAD family member 4)
- MET (MET proto-oncogene, receptor tyrosine kinase)
- INSR (insulin receptor)
- PRKCQ (protein kinase C theta)
- BMP4 (bone morphogenetic protein 4)
- FZD4 (frizzled class receptor 4)
- CDKN1B (cyclin dependent kinase inhibitor 1B)
- MKI67 (marker of proliferation Ki-67)
- PRSS8 (serine protease 8)
- TMBIM6 (transmembrane BAX inhibitor motif containing 6)
- TIMP4 (TIMP metallopeptidase inhibitor 4)
- AMACR (alpha-methylacyl-CoA racemase)
- MAP2K4 (mitogen-activated protein kinase kinase 4)
- CSF1R (colony stimulating factor 1 receptor)
- MAP2K1 (mitogen-activated protein kinase kinase 1)
- ATF4 (activating transcription factor 4)
- SLC30A4 (solute carrier family 30 member 4)
- FLT1 (fms related receptor tyrosine kinase 1)
- SARS1 (seryl-tRNA synthetase 1)
- NUF2 (NUF2 component of NDC80 kinetochore complex)
- APEX1 (apurinic/apyrimidinic endodeoxyribonuclease 1)
- ANGPT1 (angiopoietin 1)
- SPP1 (secreted phosphoprotein 1)
- STAT1 (signal transducer and activator of transcription 1)
- FGF8 (fibroblast growth factor 8)
- AURKA (aurora kinase A)
- PLK1 (polo like kinase 1)
- FGF6 (fibroblast growth factor 6)
- CYP19A1 (cytochrome P450 family 19 subfamily A member 1)
- PDGFRA (platelet derived growth factor receptor alpha)
- BIN1 (bridging integrator 1)
- CLU (clusterin)
- ST14 (ST14 transmembrane serine protease matriptase)

Identifier: DOID:10283
Synonyms: cancer of prostate; cancer of the prostate; malignant tumor of prostate; malignant tumor of the prostate; prostate cancers; prostatic cancer
Parent terms: is a male reproductive organ cancer; is a Prostatic Neoplasms
Child terms with annotated genes: prostate carcinoma (110)
